Ctf18 RFC-like complex
Candida albicans SC5314, Gene Ontology annotations

A heptameric complex related to replication factor C, which loads the DNA polymerase processivity factor proliferating cell nuclear antigen (PCNA) onto DNA and plays a vital role in chromosome cohesion. In Saccharomyces the subunits are known as Ctf18p, Rfc2p, Rfc3p, Rfc4p, Rfc5p, Dcc1p, and Ctf8p.

Identifier: GO:0031390
Synonyms: Ctf18-RFC; Ctf18-RLC; RFC (Ctf18)
Parent terms: is a nuclear protein-containing complex; part of chromosome
Aspect: cellular component
Evidence codes: IBA biological aspect of ancestor

Genes annotated directly: part of, IBA (4):
DCC1 RFC3 RFC4 RFC5
